Organism: Homo sapiens
Source: Harmonizome dataset Pathway Commons Protein-Protein Interactions
Set type: interacting protein
Association: protein-protein associations from low-throughput or high-throughput protein-protein interaction data
Measurement: association by data aggregation

Genes (352):
ANXA2, HMGB1, SYDE2, INPP5B, KIF23, PLEC, VAV3, PTK2, ARHGAP22, AGR2, MAPRE1, CDCP1, FNTA, PLD1, ITGB3, MDM2, RAB15, ARHGAP35, CHN1, ITGA6, BPNT1, ARHGEF18, DIAPH1, ARHGDIG, IL2,
ARAP3, RAB6A, ARHGAP31, ARHGEF6, PHGDH, HRAS, ARHGAP28, AKT1, RSU1, PIK3R2, PIK3CA, VEGFA, ERBB2, TAGAP, NTN1, ARHGEF1, S1PR1, NTRK1, ARHGAP1, ARHGAP15, FGD1, DEPDC1B, BCR, EIF1B, ARHGAP8,
PIP5K1A, EDN1, MYL9, PTGES2, EPHA3, ITGAV, TOMM34, CAMK2G, MIF, TIAM2, AP2A2, EHD1, PPIG, MCF2L, RAC1, SDCBP, SPP1, ARHGAP4, VTN, KRAS, SHC1, SOS1, LPCAT2, DUT, FBN1,
RAC3, PRKCA, ARHGAP36, PTTG1IP, FLNC, EFNA2, DSTN, CD9, CDC42, SRC, ARHGEF5, GNAI3, PTPN11, HLA-A, NGEF, CRKL, JAK1, ITGA2, UBC, VAV2, AP2B1, ARHGAP12, DTYMK, MAP1A, NQO2,
ARHGAP33, KDR, PIP5K1B, EPCAM, DVL3, MAPK8, RAB12, ARHGEF25, DEPDC7, CLTC, INSR, NET1, DVL1, CLTA, GNAZ, LIMK1, PLEKHG5, DLC1, JAK3, ARHGEF15, SRGAP2, NEK2, CDKN1B, LY96, ARHGAP29,
PIK3CB, RAC2, CAPZB, CTNNB1, ARF6, ARHGEF2, PLEKHG2, ARHGAP26, AP1B1, RND1, CIT, RHOG, IQGAP1, ATP1A1, HSP90AA1, RAB14, FYN, ROCK1, RASGRF2, MUC13, ILF3, CTNNA1, LAMTOR3, RALBP1, DAAM1,
IL2RB, FAM13A, EPHA1, TOMM70, EPHA2, SLC7A1, ILF2, EPHA7, ARHGAP9, ARAP1, PLXNB1, STARD8, PHACTR4, ARHGDIA, RRAS, MSN, LCK, DCC, FARP1, SLC2A14, ITGB2, EPHA4, ARHGAP11B, ARHGEF12, SPTAN1,
SRP14, ELAVL1, LPAR2, FGD3, COBLL1, CRK, ARHGAP6, LAMP1, ITGB1, RAP1A, EFNA1, CSTA, EPHA5, IWS1, GNAI1, CSNK1A1, MCAM, ITGB5, PIP, AKAP13, TRIO, ITGA4, RHPN2, GRB2, MYL12A,
PRAF2, ARHGEF7, SEMA4D, OPHN1, ARHGAP10, ANXA1, PIK3R1, RDX, S1PR5, OCRL, SYDE1, DEF6, SLC1A5, ARHGAP30, ATP1B3, MYL12B, EPB41L1, ARHGEF16, ARHGAP23, UBQLN2, CD63, MADCAM1, SLC25A11, RACGAP1, ARHGEF10L,
FAM13B, HNRNPU, GNAO1, PKN2, EZR, PLD2, TLR4, MYH10, CTNND1, PTPN1, CAND1, DNM2, ARAP2, ARHGAP11A, GNA12, ITGAM, FLNA, SOS2, CDH1, RAB5C, TFRC, NGF, ITSN1, A2M, NPM1,
ARHGEF3, SPTBN1, NME2, ACTN4, ENO1, SLC2A3, YES1, SERTAD1, GET3, NRAS, AKT3, MYH14, STARD13, PLEKHG6, JUP, WASHC4, PKN1, KCTD10, DVL2, GNA13, RAB7A, ARHGEF10, AKT2, MYH11, IGF2BP2,
PRKDC, S1PR3, ARHGEF9, MYL6, FGD2, ARHGAP45, EDNRA, CDH2, ARHGAP5, CD44, KALRN, MYH9, MYO1A, OBSCN, PIP5K1C, SYNGR2, IL2RA, RAB1A, ARHGEF28, ITGB7, ARHGEF17, MCF2, ITGA3, ARHGAP18, PDCD10,
MYL6B, ITGB4, CORO1C, ROCK2, ARHGAP25, PLCB3, TIAM1, PPP2CA, CHN2, TRIP10, MOGS, PGGT1B, ARHGAP24, ARHGEF4, UNC5A, ARHGAP32, EPHA6, ARHGAP20, RAP1B, GPA33, FLNB, ARHGEF11, ARHGAP39, FCHO2, GMIP,
PDE6D, FGD4, ARHGAP19, MYO9B, SRGAP1, EIF3M, PITPNB, ARHGAP40, LIMK2, GNAI2, EFNA5, ECT2, FBXO42, GAB2, ADD1, MYH2, TNFAIP1, ARHGAP17, CST4, RASA1, VAV1, F2R, SRGAP3, IL2RG, SLC2A1,
ABR, ARHGAP44

Gene set: RHOB
ras homolog family member B.  (NCBI Entrez Gene Database, 388)
Link: http://www.ncbi.nlm.nih.gov/gene/388
